Organism: Mus musculus
Source: miEAA, NPInter mature

microRNAs (1):
mmu-miR-361-5p

microRNA set: NONMMUG001116
